Phenotype: blastocoel variant
Species: Caenorhabditis elegans
Database: WormBase phenotype annotations
Description: Any variation in the progression of the fluid-filled compartment inside the developing embryo at the onset of gastrulation over time from its formation to its mature structure compared to control (Wormatlas).
Identifier: WBPhenotype:0000362
Parent terms: is a gastrulation variant

Genes whose perturbation gives this phenotype (2):
- emb-2: (allele) WB:WBVar00087765
- emb-31: (allele) WB:WBVar00145385
